Gene list: PMC7606733 F5
Species: Homo sapiens
Database: Enrichr library PFOCR Pathways 2023
Study: PMC7606733
Set type: genes read from a pathway figure of a published paper
Resource: https://pfocr.wikipathways.org/

Genes (17):
- AXIN2 (axin 2)
- TAFAZZIN (tafazzin, phospholipid-lysophospholipid transacylase)
- ITGB2 (integrin subunit beta 2)
- RASSF6 (Ras association domain family member 6)
- SCRIB (scribble planar cell polarity protein)
- AFP (alpha fetoprotein)
- AREG (amphiregulin)
- PATJ (PATJ crumbs cell polarity complex component)
- SMAD7 (SMAD family member 7)
- PPL (periplakin)
- ID2 (inhibitor of DNA binding 2)
- SMAD1 (SMAD family member 1)
- MYC (MYC proto-oncogene, bHLH transcription factor)
- APC (APC regulator of Wnt signaling pathway)
- SMAD4 (SMAD family member 4)
- ID1 (inhibitor of DNA binding 1)
- AMOT (angiomotin)
